microRNA set: GO0004634 phosphopyruvate hydratase activity
Species: Mus musculus
Database: miEAA, miRWalk GO mature

microRNAs (3):
- mmu-miR-30e-5p
- mmu-miR-301b-3p
- mmu-miR-24-3p
